GO term: stretch-activated, monoatomic cation-selective, calcium channel activity
Species: Canis lupus familiaris
Database: Gene Ontology annotations
Description: Enables the transmembrane transfer of a calcium ion by a channel that opens in response to a mechanical stress in the form of stretching.
Identifier: GO:0015275
Parent terms: is a calcium channel activity; is a mechanosensitive monoatomic cation channel activity
Aspect: molecular function
Evidence codes: IEA electronic annotation

Genes annotated directly (3):
- NALF1 (NALCN channel auxiliary factor 1): enables, IEA
- NALF2 (NALCN channel auxiliary factor 2): enables, IEA
- TRPV4 (transient receptor potential cation channel subfamily V member 4): enables, IEA
